Lymphoma, Large-Cell, Follicular
Homo sapiens, DisGeNET, curated associations

UMLS: C0079745
Class: Neoplastic Process

Associated genes (15):
- BCL2 (BCL2 apoptosis regulator): score 0.40; CTD; 2 papers
- MTHFR (methylenetetrahydrofolate reductase): score 0.31; CTD; 1 papers
- MYD88 (MYD88 innate immune signal transduction adaptor): score 0.31; CTD; 1 papers
- ATP6V1B2 (ATPase H+ transporting V1 subunit B2): score 0.30; CTD; 1 papers
- ATP6AP1 (ATPase H+ transporting accessory protein 1): score 0.30; CTD; 1 papers
- CREBBP (CREB binding lysine acetyltransferase): score 0.30; CTD; 1 papers
- EBF1 (EBF transcription factor 1): score 0.30; CTD; 1 papers
- EZH2 (enhancer of zeste 2 polycomb repressive complex 2 subunit): score 0.30; CTD; 1 papers
- KDSR (3-ketodihydrosphingosine reductase): score 0.30; CTD; 1 papers
- IFNA2 (interferon alpha 2): score 0.30; CTD; 1 papers
- MTR (5-methyltetrahydrofolate-homocysteine methyltransferase): score 0.30; CTD; 1 papers
- TNFAIP3 (TNF alpha induced protein 3): score 0.30; CTD; 1 papers
- TYMS (thymidylate synthetase): score 0.30; CTD; 1 papers
- KMT2D (lysine methyltransferase 2D): score 0.30; CTD; 1 papers
- RRAGC (Ras related GTP binding C): score 0.30; CTD; 1 papers
